Organism: Homo sapiens
Source: CellMarker 2.0
Tissue: Pluripotent stem cell
Condition: normal

Marker genes (3):
- NANOG (Nanog homeobox): experiment (PMID 32004495)
- POU5F1 (POU class 5 homeobox 1): reported as OCT4; experiment (PMID 32004495)
- SOX2 (SRY-box transcription factor 2): experiment (PMID 32004495)

Cell type: Human pluripotent stem cell (hPSC), Pluripotent stem cell
Papers: BIG-TREE: Base-Edited Isogenic hPSC Line Generation Using a Transient Reporter for Editing Enrichment. Stem cell reports 2020 (PMID 32004495)
